Organism: Homo sapiens
Source: Rat Genome Database disease ontology annotations
Evidence codes: IAGP association of genotype and phenotype

Genes annotated directly (1):
- RTEL1 (regulator of telomere elongation helicase 1): susceptibility, IAGP PMID:30462709

Disease: mixed glioma
Identifier: DOID:5076
Synonyms: mixed gliomas; mixed neuroglial tumor
Parent terms: is a high grade glioma
